Phenotype: pheromone sensation variant
Species: Caenorhabditis elegans
Database: WormBase phenotype annotations
Description: Animals exhibit variations in any of a series of events in which a pheromone stimulus is received by a cell and converted into a molecular signal that influences behavior in control animals.
Identifier: WBPhenotype:0000305
Parent terms: is a organism environmental stimulus response variant
Child terms with annotated genes: dauer pheromone sensation variant (4)

Genes whose perturbation gives this phenotype (1):
- daf-11 (Receptor-type guanylate cyclase daf-11;guanylate cyclase): (allele) WB:WBVar00088554

Further genes annotated to more specific terms (4):
- ttx-1 (Homeobox protein ttx-1)
- egl-4 (cGMP-dependent protein kinase;cGMP-dependent protein kinase egl-4)
- unc-104 (Kinesin-like protein unc-104)
- egl-40
